Organism: Homo sapiens
Source: Harmonizome dataset GO Molecular Function Annotations 2015
Set type: molecular function

Genes (386):
POLE3, BOK, APOA2, SUCLG2, PIK3R2, SOS2, TCF12, CENPW, CAPN2, JAM3, SMC3, SLC51B, TAF11, TLR2, CEBPB, PGF, TLR1, SMC2, HNF1B, DGKD, KCNN1, ADIPOR2, MICU2, CUL3, BMP2,
GABPA, IL12A, CEBPG, NEUROD1, RELA, CENPA, H2BC11, TFAP2B, ADRA2C, SOX14, CEBPE, IL12B, KCNK3, TIMELESS, H2BC18, UBA3, KCNK9, TBX18, SRGAP2C, SOX5, MYF6, TOP2A, TP53, IKZF4, DMBX1,
ABCG1, TLX1, PPP2R1A, TAF4, ROPN1B, ITGB2, CYBA, H2AC14, INHBA, XBP1, ADRB1, DRD2, AXL, UBA2, AOC3, FZD9, KCNIP1, ALX1, INHA, HOMER1, MYOG, H2AC21, RXRA, HEXB, GCLC,
HEXA, SUPT4H1, ABCG8, ZHX1, TXLNG, BAK1, ALG2, AHR, IKZF3, RARA, H2AC1, NFYC, H2BC17, H2AJ, NR4A2, HMG20A, SCGB2A1, GUCY2F, ITGA2, JDP2, CHRNB2, MEF2C, CUL5, NPAS4, LOC102724334,
TYRO3, NEUROD2, ZBTB1, LIMK2, MAX, TIRAP, ITGAM, CHRAC1, BHLHE40, BHLHE41, AGTR1, H3-4, H2AX, MAPK4, POLA1, H2AC25, ENO3, UGT1A8, RRAGC, IRAK3, SRI, SOX18, MACROH2A1, SLC3A1, ABTB2,
SMC4, TFDP3, BIN1, RRAGD, ARNT, EPAS1, PDX1, SOX2, TENM3, OTX2, EGFR, SDCBP, TAL1, H2BW1, H2AZ1, TGFB2, H2BC15, P2RY1, RAF1, GCA, SCUBE1, PANX1, SOX6, SMC1A, ABTB3,
KATNB1, UGT1A4, HEYL, CXCL13, TCF3, SPTAN1, HOMER2, POLE4, ITGA7, FOXP2, TCF4, IKBKB, TTR, NOTCH4, SPTA1, IKZF2, GAD1, USF2, POLA2, ADCY2, BCL2L2, TAF9B, H2AC7, IKBKG, MYF5,
BMP6, RALGAPA2, DLK2, H3-5, SUPT3H, ADD2, HGF, TAF12, DRAP1, ERBB3, ADRA1A, H2BC12, IKZF1, UGT1A3, UGT1A6, NAE1, PRMT5, TPD52L1, ADD1, VEGFB, TGFB1, EXT2, SAE1, SPTB, TFPT,
MID1, ADRA1B, SCX, VEGFA, TEF, SOX15, BCL2, HAND1, SCGB1D1, DMRT3, H2AC6, H2AB1, SOS1, SOX8, BARD1, DMRT1, H2BC14, H2BC26, ERBB2, BNIP3L, ARNT2, H2BC5, LIMK1, DMRTA2, SLC51A,
PDGFB, P4HB, CD3D, ATP4A, SDCBP2, GRIN1, ABCG5, MACROH2A2, STX1A, TFAP2E, TOP2B, DR1, NKX2-5, H2BC1, IRAK1, TWIST1, BNIP3, YWHAH, TENM1, CLCN3, SYCP2, UGT1A9, TAF4B, MLX, NECTIN1,
GTF2A2, NFYB, BMAL1, ANO1, SYT6, SIM1, PAFAH1B2, NPM1, HMG20B, H2AZ2, KATNA1, UGT1A7, SYT5, MYOD1, PTPA, ATF6, CHUK, H2AC20, TPD52, FZD4, PDSS1, MID2, TYR, MLXIPL, CD3G,
TLR6, H2BC21, CASP8, EXT1, ATF4, BAD, SYT14, DVL3, GAD2, VAPA, TAF8, VAPB, H2AP, SUPT5H, RALGAPB, MAFG, BDKRB2, TAF9, RBP4, IRAK2, CYBB, ADIPOR1, ADRA2A, SYT10, NR2C2,
CD3E, JAM2, ATF1, H2AC12, PDGFA, NFKB1, TAS1R3, ITGAL, UGT1A10, MEIS1, SIM2, CREB3L3, YWHAE, H2BC9, ITGB1, ST20, CEBPA, ZHX3, TBX15, ATF2, GABPB1, SOX17, CENPT, MPP7, ADCY5,
CLNS1A, ATF3, GCLM, HIF1A, TAS1R2, PKNOX1, GTF2A1, TAF13, H2BC13, PEF1, TAF6L, RRAGA, BCL2L1, CABYR, UGT1A1, ALX4, HAND2, PDSS2, TFAP4, ANO2, TYRP1, BIK, H2BC3, BCL2A1, PAFAH1B3,
SYT16, FOXP4, ITGA3, ABCG4, PPP3CA, TGFB3, CRLF1, CLCF1, PRMT8, ZHX2, BRAF, H4C7, MAFA, USF1, TAF6, BAX, KHDRBS2, SOX4, PBX1, MAPK6, H2BW2, DDIT3, MEF2A, MICU1, GABPB2,
SUCLG1, SOX9, TAS1R1, MCL1, ADORA1, BCL2L10, GUCY1B1, RAB3GAP2, TSC2, RALGAPA1, PVALB

Gene set: protein heterodimerization activity
Interacting selectively and non-covalently with a nonidentical protein to form a heterodimer. (Gene Ontology, GO_0046982)
Link: http://amigo.geneontology.org/amigo/term/GO:0046982
